Set: decreased thyrotroph cell number
Species: Mus musculus (genes given as human orthologs)
Database: Harmonizome dataset MPO Gene-Phenotype Associations
Description: reduced number of an anterior pituitary cell that produces thyroid-stimulating hormone (Mammalian Phenotype Ontology, MP_0008338)
Link: http://www.informatics.jax.org/searches/Phat.cgi?id=MP:0008338
Set type: phenotype
Association: gene-phenotype associations from phenotyping studies of knockout mice
Measurement: association by various assays depending on phenotype

Genes (8):
- PITX2 (paired like homeodomain 2)
- INSM1 (INSM transcriptional repressor 1)
- LHX3 (LIM homeobox 3)
- POU1F1 (POU class 1 homeobox 1)
- WNT4 (Wnt family member 4)
- PITX1 (paired like homeodomain 1)
- PROP1 (PROP paired-like homeobox 1)
- SMPD3 (sphingomyelin phosphodiesterase 3)
